Organism: Homo sapiens
Source: Enrichr library TISSUES Experimental 2025
Set type: genes or proteins expressed in a tissue or cell type
Resource: https://tissues.jensenlab.org/Search

Genes (2131):
AADACL2 AAK1 AARS1 AARS2 ABCB7 ABCE1 ABCF1 ABCF2 ABCF3 ABHD10 ABLIM1 ABR ABRAXAS2 ACAA2 ACAD9 ACADS ACADSB ACADVL ACAP1 ACAP2 ACAP3 ACIN1 ACLY ACO1 ACO2
ACOT1 ACOT2 ACOT9 ACSF3 ACSL3 ACSL4 ACSS1 ACTL6A ACTL6B ACTN1 ACTN2 ACTN4 ACTR1B ACTR3 ADA ADA2 ADAM10 ADAR ADD1 ADD2 ADD3 ADGRG2 ADH5 ADNP ADPRS
ADRB2 AFG2A AFG3L2 AFTPH AGK AGL AGO1 AGO2 AGO4 AHCTF1 AHCYL2 AHNAK AHNAK2 AHSA1 AIFM1 AIMP1 AK2 AK3 AKAP13 AKAP8 AKAP9 AKNA AKR1A1 AKR1B1 AKR1B15
AKT2 ALDH16A1 ALDH18A1 ALDH5A1 ALDH6A1 ALDH9A1 ALDOB ALDOC ALMS1 AMPD1 AMPD2 AMPD3 AMPH ANKFY1 ANKLE2 ANKRD13A ANKRD17 ANXA1 ANXA11 ANXA13 ANXA2 ANXA3 ANXA4 ANXA5 ANXA6
AP1B1 AP1G1 AP1G2 AP1M1 AP1M2 AP2A1 AP2A2 AP2B1 AP2M1 AP3B1 AP3D1 APBB1 APBB1IP APEH APEX1 API5 APMAP APOBR APOOL APPL1 APPL2 APRT AQR ARAP1 ARAP2
ARCN1 ARFGAP2 ARFGEF1 ARFGEF2 ARHGAP1 ARHGAP15 ARHGAP17 ARHGAP18 ARHGAP24 ARHGAP25 ARHGAP30 ARHGAP31 ARHGAP4 ARHGAP44 ARHGAP45 ARHGAP9 ARHGDIA ARHGDIB ARHGEF1 ARHGEF12 ARHGEF18 ARHGEF2 ARHGEF28 ARHGEF6 ARHGEF7
ARID1A ARID1B ARID4A ARID4B ARIH1 ARL8B ARMC8 ARPC1A ARPC2 ARPC3 ARPC5 ARPC5L ARRB2 ARTN ASAH1 ASAP1 ASCC3 ASH2L ASMTL ASPSCR1 ASXL3 ATAD3B ATG16L2 ATIC ATL1
ATL3 ATM ATP11A ATP13A1 ATP2A3 ATP2B1 ATP2B3 ATP5F1A ATP5F1B ATP5PB ATP5PD ATP5PO ATP6V1A ATRX ATXN10 ATXN2L B4GALT6 BAG6 BAZ1B BCAP31 BCAS2 BCKDHA BCL11A BCL2L13 BCL9L
BCLAF1 BCR BDH2 BICD2 BIN1 BIN2 BIRC6 BMP2K BMS1 BOD1 BOD1L1 BPTF BRAT1 BRCA1 BRD2 BRD3 BRD4 BRDT BSN BTAF1 BTN2A1 BUB3 BZW1 C2CD5 CA4
CAB39 CAB39L CALR CAND1 CANX CAP1 CAPN1 CAPN2 CAPN3 CAPN7 CAPNS1 CAPRIN1 CAPZA1 CAPZB CARD11 CARMIL2 CARS1 CBL CBR1 CC2D1A CC2D1B CCAR1 CCAR2 CCDC138 CCDC182
CCDC22 CCDC32 CCDC47 CCDC6 CCDC82 CCDC85A CCDC88A CCDC88B CCDC88C CCDC93 CCT2 CCT3 CCT4 CCT5 CCT6A CCT6B CCT7 CCT8 CD101 CD2 CD248 CD2AP CD302 CD5 CD6
CDC37 CDC40 CDC5L CDC73 CDCA5 CDK11A CDK5RAP3 CDKN2AIP CDV3 CEBPZ CEMIP2 CENPC CENPI CENPL CEP120 CEP135 CEP170 CEP170B CEP250 CFAP161 CFAP52 CFH CFL2 CHCHD3 CHD3
CHD4 CHD9 CHERP CHMP7 CHST10 CHUK CKAP4 CKAP5 CLASP2 CLEC14A CLINT1 CLIP1 CLIP2 CLPB CLPX CLSTN1 CLTC CLU CMAS CMPK1 CMTR1 CNDP2 CNN2 CNOT1 CNOT10
CNOT2 CNOT3 CNTRL CNTROB COG1 COG2 COG7 COPA COPB1 COPB2 COPG1 COPG2 COPS4 COPS5 CORO1A CORO1C CORO7-PAM16 COTL1 COX4I1 CPOX CPSF1 CPSF2 CPSF3 CPSF6 CPSF7
CPT1A CPT2 CRACD CRAMP1 CRAT CREB3L3 CREBBP CRKL CRLF3 CRNKL1 CROCC CRYBG1 CS CSDE1 CSE1L CSK CSTF2T CSTF3 CTBP1 CTBP2 CTCF CTDP1 CTDSPL2 CTNNBL1 CTPS1
CTR9 CTSD CTSW CUL1 CUL2 CUL3 CUL4A CUL4B CUL5 CWC22 CWF19L1 CXXC1 CYB5R1 CYB5R3 CYFIP1 CYFIP2 CYLD CYP20A1 CYP26C1 CYTH1 CYTH2 DAB2 DAB2IP DARS1 DARS2
DBN1 DBNL DBR1 DBT DCAF1 DCPS DCTN1 DCTN2 DCTN4 DCXR DDB1 DDHD2 DDI1 DDI2 DDOST DDX1 DDX10 DDX17 DDX19A DDX23 DDX24 DDX25 DDX27 DDX39A DDX39B
DDX3X DDX4 DDX41 DDX42 DDX46 DDX47 DDX5 DDX50 DDX51 DDX55 DDX6 DDX60 DECR1 DEF6 DEK DENND1C DENND4A DENND4B DENND4C DGKA DGKB DGKQ DHDDS DHX15 DHX16
DHX29 DHX30 DHX36 DHX38 DHX8 DHX9 DIAPH1 DIDO1 DIS3 DKC1 DLAT DLST DMD DNAH12 DNAH7 DNAJA1 DNAJA2 DNAJB1 DNAJB11 DNAJB4 DNAJB5 DNAJC13 DNAJC2 DNAJC7 DNAJC8
DNAJC9 DNM1 DNM1L DNM3 DNMT1 DNTTIP2 DOCK1 DOCK10 DOCK11 DOCK2 DOCK6 DOCK8 DOCK9 DOK2 DPEP1 DPF2 DPM1 DPP4 DPP9 DSG1 DSPP DST DSTN DTD1 DTL
DTNB DTX3L DTYMK DYNC1H1 DYNC1I2 DYNC1LI1 DYNC1LI2 ECH1 ECHDC1 ECHS1 ECM2 ECPAS EDC4 EDF1 EEA1 EEF1A1 EEF2 EEFSEC EFHD2 EFL1 EFTUD2 EHD1 EHD2 EHD3 EHD4
EIF2A EIF2AK2 EIF2B1 EIF2S1 EIF2S2 EIF2S3 EIF2S3B EIF3A EIF3B EIF3C EIF3CL EIF3D EIF3E EIF3H EIF3I EIF3L EIF3M EIF4A1 EIF4A2 EIF4A3 EIF4B EIF4G1 EIF4G2 EIF4G3 EIF5
EIF5B ELAC2 ELMO1 ELMO2 ELMO3 ELMOD3 ELP2 ELP3 EMC1 EML3 EML4 EML5 ENAH ENGASE ENO1 ENO2 ENO3 EP300 EP400 EPHX2 EPPK1 EPRS1 EPS15 EPS15L1 EPX
ERAP1 ERAP2 ERMP1 ERO1A ERO1B ERP29 ERP44 ESD ESYT1 ESYT2 ETFA ETFDH EVL EXOC1 EXOC2 EXOC3 EXOC4 EXOC5 EXOC7 EXOSC10 EZR F7 FABP5 FAF1 FAF2
FAM114A2 FAM120A FAM169A FARSA FARSB FAT1 FBF1 FBL FCHO1 FCSK FDXR FECH FEN1 FERMT3 FGD3 FGF3 FHOD1 FIGNL1 FKBP15 FKBP3 FKBP4 FKBP5 FLG2 FLNA FLNB
FLNC FLOT1 FLOT2 FLRT3 FMNL1 FMNL2 FN3KRP FNBP1 FNBP4 FNIP1 FNTA FOXK1 FRMPD4 FRY FRYL FTO FTSJ3 FUBP1 FUBP3 FUS FYB1 FYN G3BP1 GAK GALK1
GALP GANAB GAPDH GAPDHS GAPVD1 GAR1 GARS1 GART GATAD2A GATAD2B GBA2 GBE1 GBP1 GBP2 GBP5 GCC1 GCC2 GCDH GCLC GCN1 GDF7 GDI1 GDI2 GEMIN5 GFAP
GFM1 GFPT1 GFPT2 GFUS GIGYF2 GIMAP1 GIMAP1-GIMAP5 GIMAP2 GIMAP4 GIMAP6 GIMAP7 GIMAP8 GIT1 GLG1 GLOD4 GLRX3 GLYAT GLYR1 GMIP GMNN GMPS GNL1 GNL3 GNPDA1 GNRHR
GOLGA2 GOLGA3 GOLGA4 GOLGB1 GOLT1A GOSR1 GOT2 GPATCH8 GPD2 GPKOW GPR161 GPRIN3 GPS1 GPSM3 GPX4 GRAP2 GRHPR GRIPAP1 GRK2 GRK3 GSDMD GSN GSR GSTM2 GSTM3
GSTO1 GSTO2 GSTP1 GTF2B GTF2F1 GTF2F2 GTF2I GTF3C1 GTF3C2 GTF3C4 GTF3C5 GTPBP1 GTPBP4 GUSB GZMA GZMK GZMM H1-1 H1-10 H1-2 H1-3 H1-4 H1-5 H1-6 H2AC11
H2AC12 H2AC14 H2BC12 H2BC13 H2BC14 H2BC15 H2BC17 H2BC18 H2BC26 H2BC4 H2BC9 H3-5 H4C15 H6PD HADH HADHA HADHB HAP1 HARS1 HCFC1 HCFC2 HCLS1 HDAC1 HDAC2 HDAC3
HDGF HDGFL2 HDLBP HEATR1 HEATR5B HECTD1 HECTD3 HERC4 HEXB HGS HIP1 HIP1R HLA-A HLA-B HLA-E HMGB1 HMGB2 HMGB3 HMOX2 HNRNPA0 HNRNPA1 HNRNPA1L2 HNRNPA2B1 HNRNPA3 HNRNPAB
HNRNPD HNRNPDL HNRNPF HNRNPH1 HNRNPH2 HNRNPH3 HNRNPK HNRNPL HNRNPLL HNRNPM HNRNPR HNRNPU HNRNPUL1 HNRNPUL2 HP1BP3 HPGDS HSD17B10 HSD17B12 HSDL2 HSP90AA1 HSP90AB1 HSP90B1 HSPA1A HSPA1B HSPA1L
HSPA4 HSPA5 HSPA8 HSPA9 HSPD1 HSPH1 HTATSF1 HUWE1 HYOU1 IARS1 IARS2 ICAM3 IDE IDH1 IDH2 IDH3A IFI16 IFNB1 IFT38 IGF2R IGSF10 IKBKB IKBKE IKZF4 IL16
IL7R ILF2 ILF3 ILK ILKAP IMMT IMPDH2 INF2 INPP4A INPP5B INPP5D INPPL1 INTS1 INTS13 INTS3 INTS4 IPO4 IPO5 IPO7 IPO8 IPO9 IQGAP1 IQGAP2 IREB2 IRF7
IST1 ITCH ITGA2B ITGA6 ITGAL ITGAM ITGAX ITGB2 ITPKA ITPKB ITPR1 ITPR2 ITPR3 ITSN1 ITSN2 IVD IWS1 JAK1 JAK2 JUP KARS1 KAT6A KCNG3 KCNN4 KDM2A
KDM3B KHSRP KIF21B KIF5B KIFAP3 KLC1 KLC3 KLC4 KLHL17 KMT2A KMT2D KPNA3 KPNB1 KPRP KRI1 KRR1 KRT1 KRT10 KRT12 KRT13 KRT14 KRT15 KRT16 KRT17 KRT18
KRT19 KRT2 KRT222 KRT24 KRT25 KRT26 KRT27 KRT28 KRT3 KRT31 KRT32 KRT33B KRT36 KRT37 KRT38 KRT4 KRT5 KRT6A KRT6B KRT6C KRT7 KRT71 KRT72 KRT73 KRT74
KRT75 KRT76 KRT77 KRT78 KRT79 KRT8 KRT80 KRT82 KRT84 KRT9 KTN1 LACTB LAP3 LARP1 LARP7 LARS1 LARS2 LAS1L LASP1 LBR LCA5L LCP2 LDHA LDHAL6B LDLR
LEMD2 LETM1 LIPJ LMAN1 LMAN2 LMNA LMNB1 LMNB2 LNPEP LOC112694756 LONP1 LPXN LRBA LRCH4 LRIG3 LRP3 LRPPRC LRRC40 LRRC47 LTA4H LY75-CD302 LYAR LZTFL1 MACF1 MACO1
MAGOHB MALT1 MAN2A1 MAN2B1 MAN2C1 MANBA MAP1S MAP2K1 MAP2K2 MAP2K6 MAP3K4 MAP4 MAP4K1 MAP7 MAP7D1 MAPK8IP3 MARK1 MARK2 MARS1 MAT2B MAVS MCCC1 MCCC2 MCM3 MCM3AP
MCM4 MCM5 MCM6 MCMBP MDC1 MDH2 MDN1 MECP2 MED12 MED12L MED14 MED23 MEN1 METTL3 MFAP1 MFAP3 MFAP3L MFN2 MIDEAS MINK1 MIOS MLEC MMAA MMP1 MMS19
MMUT MNDA MOGS MORC3 MOV10 MPHOSPH10 MPO MRE11 MRPS22 MSH2 MSH3 MSH6 MSN MTA1 MTA2 MTA3 MTAP MTCH2 MTDH MTHFD1 MTHFD1L MTM1 MTMR1 MTMR2 MTOR
MTPAP MTREX MTSS1 MVP MX1 MX2 MYBBP1A MYCBP2 MYF5 MYF6 MYH1 MYH10 MYH11 MYH13 MYH14 MYH2 MYH3 MYH6 MYH7 MYH7B MYH8 MYH9 MYO10 MYO15A MYO18A
MYO1D MYO1F MYO1G MYO9B MYOD1 MYOG MYRF NAA15 NAA16 NAA25 NAAA NAE1 NAGK NALCN NAMPT NANS NAP1L1 NAP1L4 NAPRT NARS1 NAT10 NBAS NBEAL2 NCBP1 NCBP3
NCK1 NCK2 NCKAP1 NCKAP1L NCLN NCOA5 NCOA7 NCOR1 NCOR2 NDUFA10 NDUFA9 NDUFAF2 NDUFB10 NDUFB4 NDUFS1 NDUFS2 NDUFS3 NDUFV1 NDUFV2 NEB NECTIN3 NEFH NEK9 NELFA NELFE
NEMF NES NFE2L1 NFKB1 NFKB2 NFKBID NFKBIL1 NFS1 NHERF1 NHERF4 NHSL2 NIBAN1 NIN NIPBL NIPSNAP1 NIT2 NME2 NMI NMT1 NMT2 NNT NOC2L NOC3L NOL11 NOL6
NOLC1 NOMO1 NOMO2 NOMO3 NONO NOP14 NOP2 NOP56 NOP58 NOS1AP NOSTRIN NPEPPS NPLOC4 NPM1 NPPC NRDC NRIP1 NRM NSF NSFL1C NSUN2 NT5C2 NT5DC1 NT5E NUB1
NUCB2 NUDCD1 NUDT21 NUMA1 NUP107 NUP133 NUP153 NUP155 NUP160 NUP188 NUP205 NUP210 NUP214 NUP50 NUP54 NUP85 NUP93 NUP98 NVL OAS3 OASL OGA OGDH OGDHL OGFR
OGT OLA1 OMA1 OPTN OR5T1 OSBP OSBPL3 OSBPL5 OSBPL8 OSGIN2 OTUD4 OTULIN OXCT1 OXCT2 OXSR1 P2RX7 P3H3 P4HB PA2G4 PABPN1L PACS1 PACS2 PAF1 PAFAH1B1 PAICS
PAM16 PANK4 PAPLN PAPOLA PAPOLB PAPOLG PARK7 PARN PARP1 PARP10 PARP4 PAX6 PAXBP1 PAXX PBRM1 PBXIP1 PCBP1 PCCA PCCB PCDH18 PCF11 PCIF1 PCM1 PCMT1 PCNA
PCNT PCSK2 PCYOX1 PCYT2 PDCD10 PDCD11 PDCD4 PDCD6IP PDCD7 PDE12 PDHB PDIA2 PDIA3 PDIA4 PDIA6 PDLIM1 PDLIM5 PDPR PDS5A PDS5B PDXDC1 PDXK PDXP PEBP1 PELP1
PEX3 PFAS PFKL PFKM PFKP PGGHG PGK1 PGK2 PGM1 PGM2 PGM2L1 PHACTR2 PHB1 PHB2 PHF14 PHF3 PHIP PHLDB2 PHLPP1 PHRF1 PIGS PIK3C3 PIK3CB PIK3CG PIK3R1
PIK3R4 PITPNA PITPNB PITPNM1 PITRM1 PKIB PKM PKN2 PKN3 PKP4 PLAA PLCB2 PLCG1 PLCG2 PLCXD2 PLD3 PLD5 PLEC PLEKHA2 PLEKHD1 PLEKHG4 PLIN3 PLRG1 PLS3 PM20D1
PMEPA1 PMPCA PMPCB PNCK PNKP PNN PNPLA8 PNPT1 POGZ POLDIP3 POLR1A POLR1B POLR2A POLR2B POLR2E POLR2I POSTN PPA1 PPA2 PPCS PPIA PPIAL4A PPIAL4G PPIB PPIC
PPID PPIH PPIL2 PPIL6 PPM1A PPM1B PPM1F PPM1G PPP1CA PPP1CB PPP1CC PPP1R12A PPP1R12C PPP1R15B PPP1R18 PPP1R21 PPP1R36 PPP1R7 PPP1R8 PPP1R9A PPP2R1A PPP2R1B PPP2R5A PPP2R5D PPP2R5E
PPP3CA PPP4R2 PPP4R3A PPP6C PPP6R1 PPP6R2 PPP6R3 PPWD1 PRDX1 PRDX2 PRDX4 PREX1 PRKAA1 PRKAA2 PRKACB PRKACG PRKAR1A PRKAR2A PRKAR2B PRKCB PRKCD PRKCE PRKCH PRKCQ PRKCSH
PRKG2 PRMT5 PRP4K PRPF19 PRPF3 PRPF31 PRPF38B PRPF39 PRPF4 PRPF40A PRPF6 PRPF8 PRPSAP1 PRPSAP2 PRR12 PRRC2A PRRC2B PRRC2C PSD4 PSIP1 PSMA2 PSMA3 PSMA4 PSMA5 PSMA6
PSMA7 PSMA8 PSMB1 PSMB2 PSMB3 PSMB8 PSMC1 PSMC2 PSMC3 PSMC4 PSMC5 PSMC6 PSMD1 PSMD11 PSMD12 PSMD13 PSMD14 PSMD2 PSMD3 PSMD4 PSMD5 PSMD6 PSME1 PSME2 PSME3
PSPC1 PSTPIP1 PTER PTGES2 PTK2B PTK6 PTPN1 PTPN11 PTPN2 PTPN23 PTPN6 PTPRC PTPRE PTPRJ PUM2 PURB PUS7 PYGB PYGL PYGM PYHIN1 QARS1 RAB11A RAB11FIP1 RAB11FIP2
RAB14 RAB21 RAB25 RAB3GAP1 RAB3GAP2 RAB8A RABEP1 RABEP2 RABGGTA RACK1 RAD21 RAD21L1 RAD23B RAD50 RALGAPB RALY RAN RANBP1 RANBP2 RANBP6 RANGAP1 RAP1A RAP1GDS1 RAPGEF1 RARS1
RASA2 RASA3 RASAL2 RASAL3 RASGRP2 RAVER1 RBBP5 RBBP6 RBM10 RBM12 RBM12B RBM14-RBM4 RBM15 RBM15B RBM17 RBM19 RBM22 RBM25 RBM26 RBM27 RBM28 RBM33 RBM34 RBM5 RBM6
RBMXL2 RBMXL3 RCC1 RCC2 RCSD1 RDX RECK RECQL REL RELA RFTN1 RFX5 RGPD2 RGPD3 RGPD4 RGPD5 RGPD6 RGPD8 RGS14 RHOBTB3 RHOT2 RIGI RIN3 RIPK1 RIPOR2
RMDN1 RNASE7 RNF123 RNF17 RNF20 RNF213 RNF26 RNF31 RNF40 RNF41 RNMT RNPEP RO60 ROBO1 ROCK1 ROCK2 RPGRIP1L RPL10A RPL11 RPL13A RPL18A RPL23A RPL3 RPL32 RPL36A
RPL4 RPL5 RPL6 RPL7 RPL8 RPL9 RPLP0 RPN1 RPN2 RPRD2 RPS11 RPS13 RPS15A RPS16 RPS18 RPS19 RPS2 RPS27A RPS3 RPS3A RPS5 RPS6 RPS6KA1 RPS6KA2 RPS6KA3
RPS6KA4 RPS6KA5 RPS6KA6 RPS7 RPS8 RPS9 RPSA RRBP1 RRP12 RRP1B RRP9 RSF1 RSL1D1 RTCB RTF1 RTRAF RUFY1 RUVBL1 RUVBL2 SACK1D SACS SAE1 SAFB SAFB2 SAMD9
SAMHD1 SAMM50 SAP18 SARS1 SART1 SART3 SBDS SBF1 SCAF11 SCAF8 SCIN SCLY SCRIB SCYL1 SDAD1 SDHA SDHB SEC14L3 SEC16A SEC23A SEC23B SEC23IP SEC24B SEC24C SEC31A
SEC63 SECISBP2 SEH1L SEPTIN1 SEPTIN10 SEPTIN11 SEPTIN2 SEPTIN6 SEPTIN8 SERBP1 SERPINA1 SERPINB1 SERPINB9 SETD3 SETX SF3A1 SF3A2 SF3A3 SF3B1 SF3B2 SF3B3 SFPQ SFXN1 SFXN3 SGPL1
SGSH SH3BP1 SH3GLB2 SH3KBP1 SHMT2 SIN3A SIN3B SIPA1 SIX5 SKAP1 SKIC2 SKIC3 SKIC8 SLAIN2 SLC19A1 SLC25A12 SLC25A13 SLC25A20 SLC25A24 SLC25A3 SLC35G1 SLC3A2 SLC44A2 SLC4A1AP SLC9A2
SLC9A4 SLF2 SLFN11 SLFN13 SLFN5 SLK SLPI SMARCA1 SMARCA2 SMARCA4 SMARCA5 SMARCC1 SMARCC2 SMARCD1 SMARCD2 SMARCD3 SMARCE1 SMC1A SMC3 SMC5 SMC6 SMCHD1 SMG1 SMPD4 SMU1
SNRNP200 SNRNP40 SNRNP70 SNRPA1 SNW1 SNX1 SNX13 SNX2 SNX27 SNX5 SOAT2 SOD1 SON SORL1 SP100 SPAG7 SPAG9 SPCS2 SPEF2 SPHK1 SPTAN1 SPTBN1 SPTBN2 SPTBN4 SQOR
SRBD1 SRCAP SREBF1 SREBF2 SRP68 SRP72 SRPRB SRRM2 SRRT SRSF1 SRSF4 SRSF9 SSB SSRP1 STAG2 STAT1 STAT2 STAT3 STAT4 STAT5A STAT5B STIM1 STING1 STIP1 STK10
STK24 STK26 STK38 STK4 STMN1 STMN4 STOM STRBP STRIP1 STRIP2 STRN STT3A STT3B STXBP3 SUCLA2 SUCLG2 SUDS3 SUGP1 SUGP2 SUGT1 SUN2 SUPT16H SUPT5H SUPT6H SUPV3L1
SVIL SYCP2 SYMPK SYNCRIP SYNE1 SYNE2 SYNE3 SYNRG SYTL4 TAC4 TACC3 TAF15 TAF1B TAF3 TAF6 TAGLN2 TAGLN3 TALDO1 TAOK1 TAOK3 TARS1 TARS2 TARS3 TBC1D1 TBC1D10C
TBC1D15 TBC1D17 TBC1D2B TBC1D5 TBC1D9B TBCA TBCD TBK1 TBL3 TCERG1 TCERG1L TCF20 TCFL5 TCOF1 TCP1 TDRD15 TECPR1 TECR TERF2 TERF2IP TES TET2 TEX10 TEX2 TEX35
TFAM TFCP2 TFIP11 THNSL1 THOC1 THOC2 THOC5 THOP1 THRAP3 THUMPD1 THYN1 TIMM44 TIPRL TKFC TKT TLL2 TLN1 TLN2 TLR7 TLR9 TMED10 TMED4 TMED9 TMEM214 TMEM43
TMF1 TMPO TMPRSS13 TMUB2 TMX3 TNIK TNNI3 TNPO1 TNPO2 TNPO3 TOMM70 TOP1 TOP1MT TOP2A TOP2B TOR1AIP1 TOR1AIP2 TP53BP1 TPI1 TPM2 TPM4 TPP2 TPR TPTE TRA2B
TRAF3IP3 TRANK1 TRAP1 TRAPPC10 TRAPPC12 TRAPPC5 TRAPPC8 TRAPPC9 TRIM21 TRIM22 TRIM25 TRIM28 TRIM29 TRIM47 TRIP12 TRMT10C TRMT2A TRMT6 TRNT1 TRRAP TSC2 TSG101 TSNAX TTC3 TTC7B
TTLL12 TUBA1A TUBB TUBB2A TUBB2B TUBB4A TUBB4B TUBB6 TUBB8 TUBB8B TUBGCP2 TUBGCP3 TUFM TUT7 TWF2 TXNRD1 TYK2 U2SURP UBA1 UBA2 UBA3 UBA6 UBA7 UBB UBC
UBE2O UBE3A UBE3C UBE4A UBE4B UBL3 UBLCP1 UBR1 UBR2 UBR4 UBR5 UBTF UBXN1 UBXN6 UBXN7 UCHL5 UFL1 UGGT1 UGGT2 UGP2 UIMC1 UMPS UNC45A UNK UPF1
UPF2 UPP1 UQCRC1 UQCRC2 UQCRFS1 USO1 USP11 USP13 USP14 USP15 USP21 USP24 USP38 USP39 USP47 USP48 USP5 USP7 USP9X UTP14A UTP15 UTP18 UTP20 UTP6 UTRN
VAC14 VAPB VARS1 VASP VAV1 VAV3 VCL VCP VCPIP1 VDAC1 VDAC2 VHL VIM VIRMA VPS13C VPS18 VPS26A VPS26B VPS33A VPS33B VPS35 VPS35L VPS45 VPS4A VPS4B
VPS50 VPS51 VPS52 VRK1 VSTM4 VWA8 WAPL WARS1 WAS WASHC2A WASHC4 WASHC5 WBP11 WDR1 WDR12 WDR3 WDR36 WDR37 WDR43 WDR44 WDR46 WDR48 WDR70 WDR81 WDR82
WDR91 WDSUB1 WIPF1 WNK1 WNT8B WRNIP1 XAB2 XPC XPNPEP1 XPO4 XPO5 XPO6 XPO7 XPOT XRCC1 XRCC5 XRCC6 XRN1 XRN2 YARS1 YLPM1 YTHDC1 YWHAB YWHAE YWHAG
YWHAH YWHAQ YWHAZ ZAP70 ZBTB11 ZC3H11A ZC3H13 ZC3H15 ZC3H18 ZC3H4 ZC3HAV1 ZCCHC8 ZFHX2 ZFHX3 ZFP1 ZFR ZFYVE16 ZGPAT ZMAT2 ZMYM5 ZNF33A ZNF343 ZNF395 ZNF532 ZNF607
ZNF622 ZNF638 ZPR1 ZW10 ZYX ZZEF1

Gene set: OTHER SOURCE
